Organism: Homo sapiens
Source: ChEA3, Enrichr query co-occurrence library
Content: the 300 genes that most often appear with the factor in gene lists submitted for enrichment analysis

Co-occurring genes (295):
PAX6, CACNA1A, ISL1, ONECUT2, SOX11, LHX2, LPAR1, DLX6, OTX2, DLX5, FOXG1, DLK1, MEIS2, NR2F2, ZIC1, SOX9, NCOA3, PLPPR3, PTP4A3, DLX2, MSX1, NTN1, TAC1, SOX2, LHFPL3,
DLX1, BCL11B, NPTX2, EMX2, ID4, INSM1, TFAP2B, BHLHE40, DACH1, OTX1, LHX1, NR2E1, MEIS1, CELSR1, CHD6, PCDH8, PENK, FZD9, SIX2, SLC6A2, EGR2, EBF1, CDKN1A, LHX5, PITX2,
PXDN, ZFHX3, SFRP1, HHAT, IGFBP5, ECEL1, GLI2, ID3, LHX8, NPTX1, SOX1, EGR1, SALL1, GNG4, BCL11A, ELAVL2, NPPC, PPP1R1B, MSX2, LHX6, PROX1, MN1, NR2F1, FOXC1, ZIC2,
MRTFA, GBX2, NR4A2, PAX7, NRXN1, ZFHX4, TFAP2A, LMX1B, GRIK3, VAT1L, GATA3, MAFB, NRN1, SALL3, ID2, GAD2, NEUROD1, FGFR1, ASCL1, FOXA1, RXRG, PAX2, POU3F2, POU3F1, CAMK2N1,
OSER1, EN1, EGR3, ADM, FOXB1, ESRRG, ZBTB16, CBLN1, PDGFRA, CADPS2, NELL2, NEFM, BMP7, DPYSL2, AURKB, FOXD1, CYP1B1, CPNE5, DMRTA2, HOOK2, IGF2, DPP6, RFX4, TINAGL1, EOMES,
NTRK2, RARB, CUX2, COCH, FOS, PCDH17, POU4F1, CDH19, EFNB2, FEZF2, PAX5, TCF7L2, EPHA4, PRRX1, CDKN1C, CRABP1, ONECUT1, MYCN, ADCYAP1, PAX3, GAD1, HOOK1, SHISA2, SOX21, DDR2,
POU3F3, LHX9, SIX1, NEFL, PCDH7, RGS9BP, ATF3, CXXC1, PTPRN2, KIF1A, ZBTB20, KIF5C, EMX1, NFIX, TGFB2, FST, COL2A1, CXCR4, MECOM, EN2, WNT5A, LOXL2, ZEB2, SIM1, ALCAM,
FOXA2, NFIB, RORA, ROBO1, BARHL2, CYP26B1, SEZ6, ZIC3, SIX6, VAX1, TBR1, TBX2, ADRA2A, STMN2, CXCL12, FOXQ1, VCAN, CDK5R2, BDNF, CACNA2D3, POLR2D, LGALSL, TBX15, DDX11, TEAD1,
EFNA5, INA, RPRM, LEF1, TWIST1, SOX4, CDH6, GATD3, SHOX2, WNT4, IGSF21, NFIC, PRDM16, TBX3, FEZF1, EBF2, GREM1, RHBDL3, SP8, ZIC5, GLIS3, DUSP6, GLI3, CCN2, EPHB1,
SYT1, CACNA1G, IRX1, PDE10A, EYA1, CACNA1E, SCG2, SATB2, NMNAT2, SHH, CELF4, NRXN2, PAX1, CASZ1, NR4A3, DLEC1, ZIC4, GDNF, HOXD10, NFIA, CPLX2, PITX1, KCNMA1, GAP43, CACNA1H,
GFRA1, CDH4, DDIT4L, CCND2, IRX3, ID1, NPAS3, DRD2, MEF2C, IRX2, EDNRB, DLL1, LRIG1, CACNA1B, NEBL, NANOS1, SYT2, FOXP1, RET, BMP2, FZD8, EBF3, VEGFA, SFRP2, FOSL2,
RGMA, ANK1, FOXC2, SATB1, SEMA6A, RORB, KALRN, LYPD1, LAMC2, NOG, PMAIP1, BHLHE22, PODXL, RUNX1, SLC32A1, IGFBP2, PBX3, JUN, NEUROD2, GATA4

Transcription factor: SIX3 (SIX homeobox 3)
